# ACUGGCC

Organism: Sus scrofa
Source: miEAA, miRBase Seed family mature

microRNAs (1):
ssc-miR-193a-3p
